# embryonic ectodermal digestive tract development (GO:0048611)

Organism: Caenorhabditis elegans
Source: WormEnrichr library Coexpression Predicted GO Biological Process 2018
Set type: genes predicted for the term from their co-expression with genes already linked to it

Genes (200):
afd-1, agef-1, ajm-1, ama-1, ani-1, ani-2, apc-17, arid-1, atg-9, atm-1, atx-2, cam-1, cand-1, cbp-1, cdh-3, cdh-4, chc-1, chd-3, clec-78, clh-5, clk-2, cmtr-1, cnt-2, cogc-1, coh-1,
col-99, cpsf-1, crb-1, csk-1, daf-2, depd-5, dhc-1, dhhc-8, dlg-1, dna-2, dog-1, dys-1, ebax-1, ebp-1, eel-1, egl-27, ego-2, F47G4.4, fzr-1, gap-3, gck-4, gcn-1, gcn-2, gex-2, grdn-1,
hbl-1, hcp-1, hecd-1, hgap-2, him-1, hmp-1, hmp-2, hmr-1, hpo-11, icp-1, ints-1, ints-2, itsn-1, jac-1, klp-19, laf-1, lam-2, lat-1, lem-2, let-363, let-526, let-711, let-765, lgl-1, lin-13,
lin-17, lin-36, lin-38, lin-7, lpd-3, lrp-2, luc-7L3, M04F3.5, mab-20, magi-1, mcd-1, mel-11, mel-28, mep-1, mrck-1, mtm-3, nhl-2, nkcc-1, nmy-2, nos-3, npp-10, npp-14, npp-21, npp-3, npp-6,
npp-9, ntl-3, nurf-1, pad-1, par-1, par-3, par-4, pezo-1, pfs-2, phka-1, phkb-1, pifk-1A, pigw-1, plx-1, plx-2, pole-1, pop-1, pqn-80, prp-8, psme-4, ptp-3, R06F6.8, R09E10.5, rbc-1, rga-4,
rin-1, rme-6, rme-8, rom-4, rpm-1, rrf-3, rsa-2, sam-10, sax-2, sax-3, sax-7, scc-2, scc-3, sdc-3, sec-16A.1, sec-16A.2, sel-2, set-16, set-26, sfa-1, sma-1, smc-4, snf-6, snrp-200, spc-1,
sptf-3, sqd-1, sqv-6, src-1, ssl-1, sur-2, syd-2, syg-1, syg-2, taf-1, taf-2, taf-6.2, tbc-13, tbc-9, ten-1, tftc-1, tlk-1, tln-1, tol-1, top-2, top-3B, tra-2, trr-1, tsg-101, ttc-7,
tub-2, ubr-5, unc-33, unc-34, unc-40, unc-44, unc-70, unc-71, uso-1, vab-1, vab-10, vps-11, vps-13D, vps-15, vps-50, wnk-1, xpd-1, xrn-1, Y54E2A.4, Y56A3A.2, Y59C2A.2, zfp-1, zoo-1, zyg-8, zyg-9
